GOBP_RESPONSE_TO_CORTISOL
Mus musculus, MSigDB 2026.2.Mm, GO biological process

response to cortisol

Exact source: GO:0051414

Members (8):
- Slit3 (slit guidance ligand 3)
- Tat (tyrosine aminotransferase)
- Klf9 (Kruppel-like transcription factor 9)
- Tdo2 (tryptophan 2,3-dioxygenase)
- Cad (carbamoyl-phosphate synthetase 2, aspartate transcarbamylase, and dihydroorotase)
- Slit2 (slit guidance ligand 2)
- Nr3c1 (nuclear receptor subfamily 3, group C, member 1)
- Gkn2 (gastrokine 2)
